P4HA3-AS1
Homo sapiens, Enrichr library lncHUB lncRNA Co-Expression

Set type: genes whose expression correlates most with the named gene across public RNA-seq samples
Resource: https://amp.pharm.mssm.edu/lnchub/

Genes (100):
TMEM119 COL11A1 TPSB2 MMP2 SERPINH1 P3H1 COL3A1 COL8A2 ITGB5 PODN COL1A2 CEP295NL EMILIN1 COL14A1 ADAM12 COL5A1 COL5A2 MRC2 BGN MXRA8 ASPN COL6A2 CHSY1 LOXL1 GXYLT2
MAS1L LGALS1 RCN3 MXRA5 TIMP2 ROR2 CTHRC1 TGFB3 TENM3 CRISPLD2 CALU CALHM5 THY1 LRRC15 CCN4 GPC6 PDGFRB BMP1 AEBP1 HTRA1 OLFML2B COL6A3 FAM114A1 MMP14 MARVELD1
ANTXR1 MAFB DCHS1 ADAMTS12 COL16A1 P3H3 OR10V1 COL15A1 SEC24D PXDN LOXL2 PHETA2 ISLR GLT8D2 CHSY3 SH3PXD2B POSTN TICAM2 OLFML3 CERCAM COL12A1 RGS3 LAMA4 SCARF2 ADAMTS2
SEC23A SPARC ADAMTS14 FAP GPX8 P4HA3 COL6A1 THBS2 ANGPTL2 PCOLCE PRRX1 TPSAB1 FBN1 SSC5D CMA1 ZNF469 CD276 CDH11 PLXDC1 GAS1 FKBP7 PODNL1 NID2 COL1A1 ITGA11
